Organism: Homo sapiens
Source: HGNC gene groups

Members (3):
- SESN1
- SESN3
- SESN2

Gene group: Sestrin family (SESN)
References: PMID:33113341, PMID:26612684, PMID:15105503.
Identifier: HGNC group 3537
